Organism: Rattus norvegicus
Source: Gene Ontology annotations
Aspect: biological process
Evidence codes: ISO sequence orthology

Genes annotated directly: involved in, ISO (4):
- Gpr137b (G protein-coupled receptor 137B)
- Lamtor1 (late endosomal/lysosomal adaptor, MAPK and MTOR activator 1)
- Lamtor1l1 (late endosomal/lysosomal adaptor, MAPK and MTOR activator 1 like 1)
- Meak7 (MTOR associated protein MEAK7)

GO term: positive regulation of protein localization to lysosome
Any process that activates or increases the frequency, rate or extent of protein localization to lysosome.
Identifier: GO:0150032
Parent terms: is a regulation of protein localization to lysosome; is a positive regulation of protein localization
Regulates: positively regulates protein localization to lysosome
